# amino acid binding

Organism: Macaca mulatta
Source: Gene Ontology annotations
Aspect: molecular function
Evidence codes: IEA electronic annotation

Binding to an amino acid, organic acids containing one or more amino substituents.

Genes annotated directly: enables, IEA (6):
- CASR (calcium sensing receptor)
- OTC (ornithine transcarbamylase)
- LOC698302 (ornithine transcarbamylase, mitochondrial-like)
- AGXT (alanine--glyoxylate aminotransferase)
- SLC1A3 (solute carrier family 1 member 3)
- CAD (carbamoyl-phosphate synthetase 2, aspartate transcarbamylase, and dihydroorotase)

Further genes annotated to more specific terms (26):
GCLC, GLRA1, GLRA2, GLRA3, GLRA4, GLRB, GLUD1, GPR143, GRIN1, GRIN2B, GRIN3A, GRM7, NOS1, NOS2, NOS3, SESN1, SESN2, SESN3, SHMT1, SLC7A6, SRR, THNSL2, TM4SF5, UBR1, UBR2,
YARS2

Identifier: GO:0016597
Parent terms: is a binding
Child terms with annotated genes: glycine binding (9); glutamate binding (3); arginine binding (5); L-leucine binding (6); serine binding (3); L-DOPA binding (1); L-tyrosine binding (2)
